Organism: Homo sapiens
Source: Harmonizome dataset GeneRIF Biological Term Annotations
Set type: biological term
Association: gene-biological term associations from literature-supported statements describing functions of genes
Measurement: association by literature curation

Genes (375):
ACAN, ACE, ACP5, ACTA2, ADA, ADAMTSL2, ADH1B, ADORA1, ADORA2A, AFP, AHRR, ALDH2, ALPL, ALX4, AMACR, AMER1, ANKH, APC, AREG, ASIC1, ASPN, AURKA, AXIN2, B2M, B3GALT6,
BANF1, BAX, BCL2, BCL2L1, BICC1, BRAF, CANT1, CASP3, CCBE1, CCN2, CCN6, CCNA2, CCNB1, CCND1, CCNE1, CD151, CD34, CD44, CD9, CDC6, CDH1, CDH17, CDH3, CDK1, CDK4,
CDK6, CDKN1A, CDKN1B, CDKN1C, CDKN2A, CDX2, CEBPA, CGA, CHEK1, CHST1, CHST3, CHUK, CLDN1, CLDN18, CLDN2, CLDN3, CNTNAP2, COL11A2, COL1A1, COL2A1, COL6A4P1, COL9A1, COL9A2, COMP, CSF3R,
CTNNB1, CTSB, CX3CR1, CXCL8, CYBB, CYP26C1, DCLK1, DDR2, DKK1, DLC1, DLGAP2, DLL3, DSPP, DUOX2, DUOXA2, DYM, EDA, EDA2R, EDAR, EDARADD, EGFR, ENG, ERBB2, ESR1, F2RL1,
F7, F8, FAM20C, FAS, FGD1, FGF2, FGF23, FGF7, FGF8, FGFR1, FGFR2, FGFR3, FHIT, FHL2, FLNA, FLNB, FN1, FOXF1, FOXN2, FZD6, GATA1, GATA2, GATA3, GDF5, GJA1,
GJB2, GJB6, GNAS, GOLM1, GPX4, GRHL2, GRIN1, GRIN2B, GRM1, GRM5, GSN, GSTA6P, GSTM1, GSTT1, HESX1, HGF, HIF1A, HMBOX1, HMGA1, HMGA2, HMGB1, HMOX1, HOXC13, HOXD9, HPSE,
ICAM1, IFNG, IFT80, IGF2BP3, IHH, IKBKB, IKBKG, IL10, IL18R1, IL18RAP, IL1B, IL1RN, IL2, IL4, IL6, IL6R, IMP3, INPPL1, ITGB1, JAG1, JAK2, KCND1, KCND2, KCNH1, KIF22,
KIF7, KIT, KLF4, KRAS, KRT10, KRT13, KRT14, KRT17, KRT18, KRT20, KRT7, KRT74, KRT8, KRT85, LAMA1, LBR, LCN2, LGR5, LHX2, LIMK1, LINC01081, LLGL2, LMNA, LMX1B, LUM,
MAP3K7, MAPK1, MATN3, MCM2, MCM5, MDM2, MIF, MIR206, MKI67, MLF1, MME, MMP16, MMP2, MMP7, MMP9, MPO, MSLN, MSX2, MT1G, MTHFR, MTOR, MUC1, MUC2, MUC4, MUC5AC,
MUC6, MYC, NCF1, NF1, NFKB1, NFKBIA, NIN, NOS2, NOTCH1, NOTCH2, NPHP3, NPM1, NPR2, NR1H4, NR1I2, NR2E3, NTSR1, ORAI1, P2RY1, P2RY2, P2RY4, PAK1, PALLD, PAM16, PAPPA2,
PAX2, PCNA, PCYT1A, PECAM1, PERP, PGA3, PGC, PKHD1, PKP1, PKP2, PLAGL1, PLAUR, PMM2, POSTN, POU5F1, PPARD, PPP1R1B, PRKCZ, PROK2, PROKR2, PROP1, PRSS2, PTEN, PTGS1, PTGS2,
PTP4A3, RAC1, RAF1, RB1, RELN, RMRP, ROCK1, ROR2, RRM2B, RUNX1, RUNX2, S100A4, S100A7, S100A9, S100P, SBDS, SCGB1A1, SCN2A, SCN3A, SDC1, SEC23A, SEMA4D, SERPINA1, SERPINB3, SERPINB5,
SERPINE1, SFTPA1, SFTPD, SHOX, SIRT1, SIX3, SKI, SKIL, SLC12A5, SLC26A2, SLC26A4, SLC35D1, SMAD4, SMARCAL1, SOST, SOX2, SOX3, SOX9, SPOCK2, SPP1, SPRY2, SRSF2, ST2, STAT1, STAT3,
STAT6, STIM1, STRA6, TAB2, TERC, TERT, TFF1, TFPI2, TFRC, TGFA, TGFB1, TGM2, THRA, TIMP1, TIMP2, TLR2, TLR4, TLR5, TLR6, TLR9, TMCO1, TNC, TNF, TNFRSF6B, TOP2A,
TP53, TP63, TP73, TRAF3, TRAF6, TRAPPC2, TRIP11, TRPV1, TRPV4, TSC1, TSC2, TSPAN12, TYMS, UPF3B, UQCC1, VDR, VEGFA, VHL, VLDLR, WDR35, WNT10A, WNT2, XYLT1, YAP1, ZMPSTE24

Set: dysplasia
